Set: PMC7300082-41598 2020 66556 MOESM11 ESM.xlsx-Supplementary Table 10-NFAT5 NFAT5
Species: Homo sapiens
Database: Enrichr library Rummagene transcription factors
Study: PMC7300082
Set type: gene sets mined from supplementary tables of open-access papers
Resource: https://rummagene.com/

Genes (27):
- LDHB (lactate dehydrogenase B)
- GRIN2C (glutamate ionotropic receptor NMDA type subunit 2C)
- GOT1L1 (glutamic-oxaloacetic transaminase 1 like 1)
- USP16 (ubiquitin specific peptidase 16)
- ATP2C1 (ATPase secretory pathway Ca2+ transporting 1)
- AMFR (autocrine motility factor receptor)
- ACTB (actin beta)
- PYGL (glycogen phosphorylase L)
- HSP90AB1 (heat shock protein 90 alpha family class B member 1)
- HSP90AB3P (heat shock protein 90 alpha family class B member 3, pseudogene)
- SNRPB (small nuclear ribonucleoprotein polypeptides B and B1)
- MYLK (myosin light chain kinase)
- GTF2H1 (general transcription factor IIH subunit 1)
- CTTN (cortactin)
- ARPP19 (cAMP regulated phosphoprotein 19)
- SLC17A2 (solute carrier family 17 member 2)
- CA2 (carbonic anhydrase 2)
- MRPS15 (mitochondrial ribosomal protein S15)
- HMGCS2 (3-hydroxy-3-methylglutaryl-CoA synthase 2)
- E2F2 (E2F transcription factor 2)
- PDLIM4 (PDZ and LIM domain 4)
- TPD52 (tumor protein D52)
- EPB41L3 (erythrocyte membrane protein band 4.1 like 3)
- ISOC1 (isochorismatase domain containing 1)
- PNMT (phenylethanolamine N-methyltransferase)
- TPST2 (tyrosylprotein sulfotransferase 2)
- CFD (complement factor D)
